response to oomycetes
Arabidopsis thaliana, Gene Ontology annotations

Any process that results in a change in state or activity of a cell or an organism (in terms of movement, secretion, enzyme production, gene expression, etc.) as a result of a stimulus from an oomycetes.

Identifier: GO:0002239
Parent terms: is a response to other organism
Child terms with annotated genes: defense response to oomycetes (75); response to molecule of oomycetes origin (7)
Aspect: biological process
Evidence codes: IDA direct assay; IEP expression pattern; IMP mutant phenotype

Genes annotated directly (25):
- ARCK1 (Protein kinase superfamily protein): acts upstream of or within, IEP PMID:21711359
- AT1G02360 (Chitinase family protein): acts upstream of or within, IEP PMID:21711359
- AT1G26190 (Phosphoribulokinase / Uridine kinase family): involved in, IEP PMID:25185123
- AT2G34930 (disease resistance family protein / LRR family protein): acts upstream of or within, IEP PMID:21711359
- AT2G39210 (Major facilitator superfamily protein): acts upstream of or within, IEP PMID:21711359
- AT3G16530 (Legume lectin family protein): acts upstream of or within, IEP PMID:21711359 | involved in, IEP PMID:21711359
- AT4G01700 (Chitinase family protein): acts upstream of or within, IEP PMID:21711359
- AT4G10500 (2-oxoglutarate (2OG) and Fe(II)-dependent oxygenase superfamily protein): involved in, IEP PMID:25376907
- AT4G35985 (Senescence/dehydration-associated protein-like protein): involved in, IEP PMID:24260266
- AT4G35987 (S-adenosyl-L-methionine-dependent methyltransferases superfamily protein): involved in, IEP PMID:24260266
- AT4G38540 (FAD/NAD(P)-binding oxidoreductase family protein): acts upstream of or within, IEP PMID:21711359
- AT5G58950 (Protein kinase superfamily protein): acts upstream of or within, IMP PMID:34935273
- BCB (blue-copper-binding protein): acts upstream of or within, IEP PMID:21711359
- COBL5 (COBRA-like protein 5 precursor): acts upstream of or within, IEP PMID:21711359
- DMR6 (2-oxoglutarate (2OG) and Fe(II)-dependent oxygenase superfamily protein): involved in, IMP PMID:15986928; IEP PMID:18248595; IEP PMID:25376907
- EXL4: acts upstream of or within, IEP PMID:21711359
- GSTF2 (glutathione S-transferase PHI 2): acts upstream of or within, IEP PMID:21711359
- GSTF3 (glutathione S-transferase F3): acts upstream of or within, IEP PMID:21711359
- HIR2 (SPFH/Band 7/PHB domain-containing membrane-associated protein family): acts upstream of or within, IEP PMID:21711359
- IOS1 (Leucine-rich repeat protein kinase family protein): acts upstream of or within, IEP PMID:21711359 | involved in, IEP PMID:21711359; IEP PMID:25274985
- PAP1: acts upstream of or within, IEP PMID:21711359
- PEN3: involved in, IEP PMID:24889055
- RPP1 (Disease resistance protein (TIR-NBS-LRR class) family): acts upstream of or within, IDA PMID:15894715
- RPP8 (Disease resistance protein (CC-NBS-LRR class) family): involved in, IEP PMID:20831409
- UGT76B1 (UDP-Glycosyltransferase superfamily protein): acts upstream of or within, IEP PMID:21711359

Further genes annotated to more specific terms (76):
- ABCG40 (pleiotropic drug resistance 12)
- AT1G15530 (Concanavalin A-like lectin protein kinase family protein)
- AT1G58602 (LRR and NB-ARC domains-containing disease resistance protein)
- AT1G70110 (Concanavalin A-like lectin protein kinase family protein)
- AT1G70130 (Concanavalin A-like lectin protein kinase family protein)
- AT2G17740 (Cysteine/Histidine-rich C1 domain family protein)
- AT2G25320 (TRAF-like family protein)
- AT2G29220 (Concanavalin A-like lectin protein kinase family protein)
- AT2G29250 (Concanavalin A-like lectin protein kinase family protein)
- AT2G43690 (Concanavalin A-like lectin protein kinase family protein)
- AT2G43700 (Concanavalin A-like lectin protein kinase family protein)
- AT3G08870 (Concanavalin A-like lectin protein kinase family protein)
- AT3G22600 (Bifunctional inhibitor/lipid-transfer protein/seed storage 2S albumin superfamily protein)
- AT3G23550 (MATE efflux family protein)
- AT3G44670 (Disease resistance protein (TIR-NBS-LRR class) family)
- AT3G45330 (Concanavalin A-like lectin protein kinase family protein)
- AT3G45390 (LOW protein: L-type lectin-domain receptor kinase-like protein)
- AT3G45410 (Concanavalin A-like lectin protein kinase family protein)
- AT3G45420 (Concanavalin A-like lectin protein kinase family protein)
- AT3G45430 (Concanavalin A-like lectin protein kinase family protein)
- AT3G45440 (Concanavalin A-like lectin protein kinase family protein)
- AT3G46760 (Protein kinase superfamily protein)
- AT3G53380 (Concanavalin A-like lectin protein kinase family protein)
- AT3G53810 (Concanavalin A-like lectin protein kinase family protein)
- AT3G55550 (Concanavalin A-like lectin protein kinase family protein)
- AT3G59730 (Concanavalin A-like lectin protein kinase family protein)
- AT3G59740 (Concanavalin A-like lectin protein kinase family protein)
- AT3G59750 (Concanavalin A-like lectin protein kinase family protein)
- AT4G00270 (DNA-binding storekeeper protein-related transcriptional regulator)
- AT4G02410 (Concanavalin A-like lectin protein kinase family protein)
- AT4G02420 (Concanavalin A-like lectin protein kinase family protein)
- AT4G04960 (Concanavalin A-like lectin protein kinase family protein)
- AT4G10490 (2-oxoglutarate (2OG) and Fe(II)-dependent oxygenase superfamily protein)
- AT4G28350 (Concanavalin A-like lectin protein kinase family protein)
- AT4G29050 (Concanavalin A-like lectin protein kinase family protein)
- AT5G03140 (Concanavalin A-like lectin protein kinase family protein)
- AT5G10530 (Concanavalin A-like lectin protein kinase family protein)
- AT5G42120 (Concanavalin A-like lectin protein kinase family protein)
- AT5G42950 (GYF domain-containing protein)
- AT5G55830 (Concanavalin A-like lectin protein kinase family protein)
- AT5G59260 (Concanavalin A-like lectin protein kinase family protein)
- AT5G59270 (Concanavalin A-like lectin protein kinase family protein)
- AT5G60270 (Concanavalin A-like lectin protein kinase family protein)
- AT5G60280 (Concanavalin A-like lectin protein kinase family protein)
- AT5G60310 (Concanavalin A-like lectin protein kinase family protein)
- AT5G60320 (Concanavalin A-like lectin protein kinase family protein)
- AT5G65600 (Concanavalin A-like lectin protein kinase family protein)
- BAK1 (BRI1-associated receptor kinase)
- BZO2H1 (bZIP transcription factor family protein)
- CBP60G (Cam-binding protein 60-like G)
- CLT1 (CRT (chloroquine-resistance transporter)-like transporter 1)
- CLT2 (CRT (chloroquine-resistance transporter)-like transporter 2)
- CLT3 (CRT (chloroquine-resistance transporter)-like transporter 3)
- CYP79B2 (cytochrome P450, family 79, subfamily B, polypeptide 2)
- CYP79B3 (cytochrome P450, family 79, subfamily B, polypeptide 3)
- EDR1 (Protein kinase superfamily protein)
- EMB2024 (NagB/RpiA/CoA transferase-like superfamily protein)
- HLECRK (lectin-receptor kinase)
- IBS1 (Protein kinase superfamily protein)
- LecRK-I.9 (Concanavalin A-like lectin protein kinase family protein)
- LECRKA4.1 (lectin receptor kinase a4.1)
- LECRKA4.2 (lectin receptor kinase a4.1)
- LECRKA4.3 (lectin receptor kinase a4.3)
- LSD1 (LSD1 zinc finger family protein)
- LSU2 (response to low sulfur 2)
- MKK2 (MAP kinase kinase 2)
- MKK6 (MAP kinase kinase 6)
- MKK7 (MAP kinase kinase 7)
- OCP3 (overexpressor of cationic peroxidase 3)
- RLK
- RLP23 (receptor like protein 23)
- RLP30 (receptor like protein 30)
- RPH1 (resistance to phytophthora 1)
- SARD1 (Calmodulin binding protein-like protein)
- WRKY70 (WRKY DNA-binding protein 70)
- WRR4 (Disease resistance protein (TIR-NBS-LRR class))
